Organism: Danio rerio
Source: FishEnrichr library GO Biological Process 2018
Set type: genes annotated to a Gene Ontology biological process

Genes (10):
- cxcl18b (chemokine (C-X-C motif) ligand 18b)
- cxcl8a (C-X-C motif chemokine ligand 8a)
- cxcl8b
- cyba (cytochrome b-245 alpha chain)
- jagn1a (jagunal vesicle mediated transporter 1a)
- jagn1b (jagunal vesicle mediated transporter 1b)
- nox5 (NADPH oxidase, EF-hand calcium binding domain 5)
- rac2 (Rac family small GTPase 2)
- saa (serum amyloid A)
- trim33 (tripartite motif containing 33)

Gene list: granulocyte migration (GO:0097530)
